neutrophil chemotaxis (GO:0030593)
Homo sapiens, miEAA, GO Annotations indirect mature

microRNAs (702):
hsa-let-7a-5p, hsa-let-7b-5p, hsa-let-7c-5p, hsa-let-7d-5p, hsa-let-7e-5p, hsa-let-7f-5p, hsa-let-7g-3p, hsa-let-7g-5p, hsa-let-7i-5p, hsa-miR-1-3p, hsa-miR-100-3p, hsa-miR-100-5p, hsa-miR-101-3p, hsa-miR-103a-2-5p, hsa-miR-106a-5p, hsa-miR-106b-5p, hsa-miR-10a-5p, hsa-miR-10b-5p, hsa-miR-1184, hsa-miR-1197, hsa-miR-1199-5p, hsa-miR-1200, hsa-miR-1202, hsa-miR-1204, hsa-miR-1208,
hsa-miR-1225-3p, hsa-miR-1226-3p, hsa-miR-1228-3p, hsa-miR-1231, hsa-miR-1236-3p, hsa-miR-1237-3p, hsa-miR-1238-3p, hsa-miR-124-3p, hsa-miR-1248, hsa-miR-1249-5p, hsa-miR-1252-5p, hsa-miR-1253, hsa-miR-125a-5p, hsa-miR-125b-5p, hsa-miR-126-3p, hsa-miR-1262, hsa-miR-1265, hsa-miR-127-3p, hsa-miR-1271-5p, hsa-miR-1273h-5p, hsa-miR-1277-5p, hsa-miR-1279, hsa-miR-128-3p, hsa-miR-1281, hsa-miR-1285-3p,
hsa-miR-1289, hsa-miR-1294, hsa-miR-1298-5p, hsa-miR-1299, hsa-miR-1304-3p, hsa-miR-1306-3p, hsa-miR-1307-3p, hsa-miR-130a-3p, hsa-miR-130b-3p, hsa-miR-130b-5p, hsa-miR-132-5p, hsa-miR-1321, hsa-miR-1343-3p, hsa-miR-135b-3p, hsa-miR-137-3p, hsa-miR-140-3p, hsa-miR-141-3p, hsa-miR-142-3p, hsa-miR-142-5p, hsa-miR-145-5p, hsa-miR-1468-5p, hsa-miR-146a-5p, hsa-miR-146b-5p, hsa-miR-148a-3p, hsa-miR-148b-3p,
hsa-miR-149-3p, hsa-miR-152-5p, hsa-miR-153-5p, hsa-miR-155-3p, hsa-miR-155-5p, hsa-miR-15a-5p, hsa-miR-15b-5p, hsa-miR-16-5p, hsa-miR-17-3p, hsa-miR-17-5p, hsa-miR-181a-5p, hsa-miR-181b-5p, hsa-miR-181c-5p, hsa-miR-181d-3p, hsa-miR-181d-5p, hsa-miR-182-5p, hsa-miR-186-3p, hsa-miR-186-5p, hsa-miR-18a-3p, hsa-miR-18a-5p, hsa-miR-190a-3p, hsa-miR-1914-3p, hsa-miR-192-5p, hsa-miR-193a-3p, hsa-miR-193b-3p,
hsa-miR-195-5p, hsa-miR-196a-3p, hsa-miR-196a-5p, hsa-miR-196b-5p, hsa-miR-197-3p, hsa-miR-1976, hsa-miR-199a-5p, hsa-miR-19a-5p, hsa-miR-19b-1-5p, hsa-miR-19b-2-5p, hsa-miR-200a-3p, hsa-miR-200c-5p, hsa-miR-202-3p, hsa-miR-203a-3p, hsa-miR-204-3p, hsa-miR-204-5p, hsa-miR-206, hsa-miR-20a-5p, hsa-miR-20b-5p, hsa-miR-21-5p, hsa-miR-2116-5p, hsa-miR-214-3p, hsa-miR-215-5p, hsa-miR-218-5p, hsa-miR-22-3p,
hsa-miR-22-5p, hsa-miR-223-3p, hsa-miR-2277-3p, hsa-miR-2278, hsa-miR-23a-3p, hsa-miR-23a-5p, hsa-miR-23b-5p, hsa-miR-24-3p, hsa-miR-25-3p, hsa-miR-25-5p, hsa-miR-2681-3p, hsa-miR-26a-5p, hsa-miR-26b-5p, hsa-miR-27a-3p, hsa-miR-27b-3p, hsa-miR-27b-5p, hsa-miR-28-5p, hsa-miR-2861, hsa-miR-296-3p, hsa-miR-29a-5p, hsa-miR-29b-3p, hsa-miR-301a-3p, hsa-miR-301b-3p, hsa-miR-302a-3p, hsa-miR-302a-5p,
hsa-miR-302b-3p, hsa-miR-302c-3p, hsa-miR-302d-3p, hsa-miR-302e, hsa-miR-3065-3p, hsa-miR-3065-5p, hsa-miR-3074-5p, hsa-miR-30a-5p, hsa-miR-30b-3p, hsa-miR-30b-5p, hsa-miR-30c-1-3p, hsa-miR-30c-2-3p, hsa-miR-30c-5p, hsa-miR-30d-5p, hsa-miR-30e-5p, hsa-miR-31-3p, hsa-miR-3120-5p, hsa-miR-3122, hsa-miR-3124-3p, hsa-miR-3126-5p, hsa-miR-3133, hsa-miR-3139, hsa-miR-3148, hsa-miR-3150b-3p, hsa-miR-3161,
hsa-miR-3163, hsa-miR-3175, hsa-miR-3182, hsa-miR-3183, hsa-miR-3184-5p, hsa-miR-3187-3p, hsa-miR-3187-5p, hsa-miR-3190-3p, hsa-miR-3190-5p, hsa-miR-3191-5p, hsa-miR-3192-5p, hsa-miR-3194-5p, hsa-miR-3198, hsa-miR-3199, hsa-miR-32-5p, hsa-miR-3200-3p, hsa-miR-3202, hsa-miR-320a-3p, hsa-miR-320b, hsa-miR-323a-5p, hsa-miR-324-3p, hsa-miR-324-5p, hsa-miR-325, hsa-miR-328-3p, hsa-miR-329-3p,
hsa-miR-330-5p, hsa-miR-331-3p, hsa-miR-335-5p, hsa-miR-33a-5p, hsa-miR-33b-5p, hsa-miR-342-3p, hsa-miR-342-5p, hsa-miR-34a-3p, hsa-miR-34a-5p, hsa-miR-34c-5p, hsa-miR-3529-3p, hsa-miR-3529-5p, hsa-miR-3606-3p, hsa-miR-3609, hsa-miR-361-5p, hsa-miR-362-3p, hsa-miR-3622a-3p, hsa-miR-3622b-3p, hsa-miR-363-3p, hsa-miR-363-5p, hsa-miR-3655, hsa-miR-365a-5p, hsa-miR-365b-5p, hsa-miR-3661, hsa-miR-3664-3p,
hsa-miR-3664-5p, hsa-miR-3666, hsa-miR-3667-5p, hsa-miR-367-3p, hsa-miR-3672, hsa-miR-3679-3p, hsa-miR-3680-3p, hsa-miR-3685, hsa-miR-3688-3p, hsa-miR-3689a-3p, hsa-miR-3689a-5p, hsa-miR-3689b-3p, hsa-miR-3689b-5p, hsa-miR-3689c, hsa-miR-3689e, hsa-miR-3689f, hsa-miR-369-3p, hsa-miR-3690, hsa-miR-3692-3p, hsa-miR-3692-5p, hsa-miR-372-3p, hsa-miR-373-3p, hsa-miR-374a-5p, hsa-miR-374b-5p, hsa-miR-375-3p,
hsa-miR-376a-3p, hsa-miR-377-3p, hsa-miR-378a-3p, hsa-miR-378b, hsa-miR-378c, hsa-miR-378d, hsa-miR-378e, hsa-miR-378f, hsa-miR-378h, hsa-miR-378i, hsa-miR-378j, hsa-miR-379-5p, hsa-miR-383-3p, hsa-miR-384, hsa-miR-3907, hsa-miR-3913-5p, hsa-miR-3919, hsa-miR-3925-3p, hsa-miR-3927-3p, hsa-miR-3929, hsa-miR-3941, hsa-miR-3972, hsa-miR-3976, hsa-miR-409-3p, hsa-miR-410-3p,
hsa-miR-411-5p, hsa-miR-421, hsa-miR-422a, hsa-miR-423-5p, hsa-miR-424-3p, hsa-miR-4252, hsa-miR-4267, hsa-miR-4269, hsa-miR-4270, hsa-miR-4273, hsa-miR-4279, hsa-miR-4282, hsa-miR-4284, hsa-miR-4288, hsa-miR-4292, hsa-miR-4293, hsa-miR-4294, hsa-miR-4295, hsa-miR-4299, hsa-miR-4308, hsa-miR-4309, hsa-miR-4314, hsa-miR-4316, hsa-miR-4324, hsa-miR-4325,
hsa-miR-4328, hsa-miR-433-3p, hsa-miR-4418, hsa-miR-4426, hsa-miR-4433a-3p, hsa-miR-4434, hsa-miR-4435, hsa-miR-4436a, hsa-miR-4438, hsa-miR-4441, hsa-miR-4445-5p, hsa-miR-4446-5p, hsa-miR-4449, hsa-miR-4456, hsa-miR-4458, hsa-miR-4464, hsa-miR-4471, hsa-miR-4478, hsa-miR-4481, hsa-miR-449a, hsa-miR-449b-5p, hsa-miR-4500, hsa-miR-450a-1-3p, hsa-miR-450b-5p, hsa-miR-4511,
hsa-miR-4514, hsa-miR-4516, hsa-miR-451b, hsa-miR-4522, hsa-miR-4524b-3p, hsa-miR-4533, hsa-miR-454-3p, hsa-miR-454-5p, hsa-miR-455-3p, hsa-miR-4640-5p, hsa-miR-4643, hsa-miR-4646-5p, hsa-miR-4647, hsa-miR-4649-5p, hsa-miR-4651, hsa-miR-4655-5p, hsa-miR-4659a-3p, hsa-miR-4659b-3p, hsa-miR-4662a-3p, hsa-miR-4662b, hsa-miR-4663, hsa-miR-4664-5p, hsa-miR-4668-3p, hsa-miR-4668-5p, hsa-miR-4677-3p,
hsa-miR-4677-5p, hsa-miR-4679, hsa-miR-4685-5p, hsa-miR-4690-3p, hsa-miR-4691-5p, hsa-miR-4692, hsa-miR-4701-3p, hsa-miR-4701-5p, hsa-miR-4710, hsa-miR-4711-3p, hsa-miR-4716-3p, hsa-miR-4722-3p, hsa-miR-4722-5p, hsa-miR-4723-3p, hsa-miR-4723-5p, hsa-miR-4726-5p, hsa-miR-4727-5p, hsa-miR-4728-5p, hsa-miR-4729, hsa-miR-4731-5p, hsa-miR-4735-5p, hsa-miR-4739, hsa-miR-4740-3p, hsa-miR-4742-5p, hsa-miR-4745-5p,
hsa-miR-4748, hsa-miR-4753-3p, hsa-miR-4756-3p, hsa-miR-4756-5p, hsa-miR-4764-5p, hsa-miR-4766-5p, hsa-miR-4767, hsa-miR-4768-3p, hsa-miR-4768-5p, hsa-miR-4769-3p, hsa-miR-4775, hsa-miR-4778-3p, hsa-miR-4782-5p, hsa-miR-4784, hsa-miR-4786-5p, hsa-miR-4787-5p, hsa-miR-4789-3p, hsa-miR-4789-5p, hsa-miR-4793-3p, hsa-miR-4797-5p, hsa-miR-4798-3p, hsa-miR-4798-5p, hsa-miR-4802-3p, hsa-miR-485-3p, hsa-miR-485-5p,
hsa-miR-486-3p, hsa-miR-490-5p, hsa-miR-492, hsa-miR-495-3p, hsa-miR-496, hsa-miR-498-5p, hsa-miR-499a-3p, hsa-miR-499b-3p, hsa-miR-5000-3p, hsa-miR-5001-3p, hsa-miR-5009-5p, hsa-miR-500a-3p, hsa-miR-5010-3p, hsa-miR-5011-5p, hsa-miR-505-3p, hsa-miR-507, hsa-miR-508-3p, hsa-miR-508-5p, hsa-miR-5087, hsa-miR-5089-5p, hsa-miR-509-3-5p, hsa-miR-509-5p, hsa-miR-5093, hsa-miR-510-3p, hsa-miR-511-3p,
hsa-miR-511-5p, hsa-miR-512-3p, hsa-miR-513a-3p, hsa-miR-513c-3p, hsa-miR-516b-5p, hsa-miR-5189-5p, hsa-miR-518a-5p, hsa-miR-5190, hsa-miR-5193, hsa-miR-5194, hsa-miR-519d-3p, hsa-miR-520a-3p, hsa-miR-520b-3p, hsa-miR-520c-3p, hsa-miR-520d-3p, hsa-miR-520d-5p, hsa-miR-520e-3p, hsa-miR-520g-3p, hsa-miR-520h, hsa-miR-524-5p, hsa-miR-526b-3p, hsa-miR-532-5p, hsa-miR-542-3p, hsa-miR-544b, hsa-miR-548a-3p,
hsa-miR-548ac, hsa-miR-548ae-3p, hsa-miR-548ah-3p, hsa-miR-548ah-5p, hsa-miR-548aj-3p, hsa-miR-548am-3p, hsa-miR-548ao-3p, hsa-miR-548aq-3p, hsa-miR-548ar-3p, hsa-miR-548at-3p, hsa-miR-548au-3p, hsa-miR-548ay-3p, hsa-miR-548az-3p, hsa-miR-548b-3p, hsa-miR-548bb-3p, hsa-miR-548d-3p, hsa-miR-548e-3p, hsa-miR-548f-3p, hsa-miR-548g-3p, hsa-miR-548h-3p, hsa-miR-548j-3p, hsa-miR-548m, hsa-miR-548q, hsa-miR-548s, hsa-miR-548v,
hsa-miR-548x-3p, hsa-miR-548z, hsa-miR-550a-3p, hsa-miR-557, hsa-miR-5580-3p, hsa-miR-5582-3p, hsa-miR-5589-5p, hsa-miR-5685, hsa-miR-5688, hsa-miR-5692b, hsa-miR-5692c, hsa-miR-5696, hsa-miR-5698, hsa-miR-570-3p, hsa-miR-5703, hsa-miR-5705, hsa-miR-5706, hsa-miR-572, hsa-miR-578, hsa-miR-582-5p, hsa-miR-588, hsa-miR-590-3p, hsa-miR-592, hsa-miR-593-3p, hsa-miR-603,
hsa-miR-605-5p, hsa-miR-6068, hsa-miR-6071, hsa-miR-6074, hsa-miR-6076, hsa-miR-6077, hsa-miR-6079, hsa-miR-608, hsa-miR-610, hsa-miR-612, hsa-miR-613, hsa-miR-615-3p, hsa-miR-616-3p, hsa-miR-6165, hsa-miR-619-3p, hsa-miR-619-5p, hsa-miR-625-5p, hsa-miR-627-3p, hsa-miR-628-3p, hsa-miR-631, hsa-miR-632, hsa-miR-642a-3p, hsa-miR-642b-3p, hsa-miR-648, hsa-miR-6504-3p,
hsa-miR-6506-5p, hsa-miR-6508-3p, hsa-miR-651-3p, hsa-miR-6512-3p, hsa-miR-6513-5p, hsa-miR-6515-3p, hsa-miR-6515-5p, hsa-miR-652-3p, hsa-miR-655-5p, hsa-miR-656-3p, hsa-miR-658, hsa-miR-660-3p, hsa-miR-661, hsa-miR-663a, hsa-miR-664a-3p, hsa-miR-665, hsa-miR-670-3p, hsa-miR-6715b-5p, hsa-miR-6717-5p, hsa-miR-6720-5p, hsa-miR-6727-3p, hsa-miR-6727-5p, hsa-miR-6728-3p, hsa-miR-6729-5p, hsa-miR-6731-5p,
hsa-miR-6732-5p, hsa-miR-6734-5p, hsa-miR-6735-3p, hsa-miR-6736-5p, hsa-miR-6737-5p, hsa-miR-6738-3p, hsa-miR-6738-5p, hsa-miR-6739-3p, hsa-miR-6740-3p, hsa-miR-6742-3p, hsa-miR-6745, hsa-miR-6747-3p, hsa-miR-6747-5p, hsa-miR-6748-5p, hsa-miR-6749-3p, hsa-miR-6750-5p, hsa-miR-6751-3p, hsa-miR-6752-5p, hsa-miR-6753-5p, hsa-miR-6754-5p, hsa-miR-6756-5p, hsa-miR-6758-5p, hsa-miR-676-5p, hsa-miR-6760-3p, hsa-miR-6760-5p,
hsa-miR-6765-3p, hsa-miR-6766-5p, hsa-miR-6769a-5p, hsa-miR-6769b-3p, hsa-miR-6769b-5p, hsa-miR-6770-5p, hsa-miR-6776-5p, hsa-miR-6778-3p, hsa-miR-6779-3p, hsa-miR-6779-5p, hsa-miR-6780a-5p, hsa-miR-6782-5p, hsa-miR-6783-3p, hsa-miR-6783-5p, hsa-miR-6784-5p, hsa-miR-6785-5p, hsa-miR-6788-5p, hsa-miR-6789-3p, hsa-miR-6791-5p, hsa-miR-6792-3p, hsa-miR-6794-5p, hsa-miR-6795-5p, hsa-miR-6797-3p, hsa-miR-6797-5p, hsa-miR-6798-5p,
hsa-miR-6799-5p, hsa-miR-6800-5p, hsa-miR-6802-3p, hsa-miR-6807-5p, hsa-miR-6809-3p, hsa-miR-6811-3p, hsa-miR-6812-5p, hsa-miR-6815-3p, hsa-miR-6817-3p, hsa-miR-6817-5p, hsa-miR-6818-3p, hsa-miR-6819-5p, hsa-miR-6822-5p, hsa-miR-6823-5p, hsa-miR-6825-5p, hsa-miR-6826-3p, hsa-miR-6830-5p, hsa-miR-6831-5p, hsa-miR-6832-3p, hsa-miR-6832-5p, hsa-miR-6833-3p, hsa-miR-6833-5p, hsa-miR-6835-3p, hsa-miR-6837-5p, hsa-miR-6839-5p,
hsa-miR-6842-5p, hsa-miR-6845-3p, hsa-miR-6849-3p, hsa-miR-6852-5p, hsa-miR-6853-5p, hsa-miR-6856-5p, hsa-miR-6860, hsa-miR-6864-3p, hsa-miR-6868-3p, hsa-miR-6870-5p, hsa-miR-6871-5p, hsa-miR-6873-3p, hsa-miR-6875-3p, hsa-miR-6875-5p, hsa-miR-6880-3p, hsa-miR-6880-5p, hsa-miR-6883-5p, hsa-miR-6884-5p, hsa-miR-6886-3p, hsa-miR-6887-5p, hsa-miR-6888-3p, hsa-miR-6890-3p, hsa-miR-6890-5p, hsa-miR-6895-3p, hsa-miR-7-5p,
hsa-miR-708-5p, hsa-miR-7106-5p, hsa-miR-7110-3p, hsa-miR-7110-5p, hsa-miR-7111-3p, hsa-miR-7111-5p, hsa-miR-7113-5p, hsa-miR-7114-5p, hsa-miR-7151-3p, hsa-miR-7152-3p, hsa-miR-7152-5p, hsa-miR-7154-5p, hsa-miR-7156-3p, hsa-miR-7156-5p, hsa-miR-7159-5p, hsa-miR-7162-3p, hsa-miR-744-5p, hsa-miR-759, hsa-miR-760, hsa-miR-765, hsa-miR-766-3p, hsa-miR-766-5p, hsa-miR-767-5p, hsa-miR-769-5p, hsa-miR-7703,
hsa-miR-7845-5p, hsa-miR-7847-3p, hsa-miR-7850-5p, hsa-miR-7977, hsa-miR-7978, hsa-miR-8052, hsa-miR-8058, hsa-miR-8059, hsa-miR-8060, hsa-miR-8063, hsa-miR-8066, hsa-miR-8085, hsa-miR-8485, hsa-miR-873-3p, hsa-miR-873-5p, hsa-miR-876-3p, hsa-miR-887-5p, hsa-miR-9-5p, hsa-miR-92a-3p, hsa-miR-92b-3p, hsa-miR-93-3p, hsa-miR-93-5p, hsa-miR-939-3p, hsa-miR-942-5p, hsa-miR-96-5p,
hsa-miR-98-5p, hsa-miR-99b-3p
